Organism: Xenopus tropicalis
Source: Gene Ontology annotations
Aspect: biological process
Evidence codes: IBA biological aspect of ancestor

Genes annotated directly (3):
- cadps (Ca2+ dependent secretion activator): involved in, IBA
- cadps2 (Ca++-dependent secretion activator 2): involved in, IBA
- rab2b (rab2b, member RAS oncogene family): involved in, IBA

Further genes annotated to more specific terms (8):
- atp13a2 (ATPase cation transporting 13A2)
- cacna1c (calcium channel, voltage-dependent, L type, alpha 1C subunit)
- cacna1f (calcium channel, voltage-dependent, L type, alpha 1F subunit)
- cacna1s (calcium channel, voltage-dependent, L type, alpha 1S subunit)
- doc2a (double C2 domain alpha)
- doc2b (double C2-like domains, beta)
- rph3a (rabphilin 3A)
- rph3al (rabphilin 3A like (without C2 domains))

GO term: positive regulation of exocytosis
Any process that activates or increases the frequency, rate or extent of exocytosis.
Identifier: GO:0045921
Synonyms: up regulation of exocytosis; up-regulation of exocytosis; upregulation of exocytosis
Parent terms: is a regulation of exocytosis; is a positive regulation of secretion by cell
Regulates: positively regulates exocytosis
Child terms with annotated genes: positive regulation of regulated secretory pathway (7); positive regulation of exosomal secretion (1)
